Organism: Homo sapiens
Source: Enrichr library DisGeNET
Set type: genes associated with a disease
Resource: https://www.disgenet.org

Genes (336):
SEPTIN9, A2ML1, ABCC8, ACSL3, ACTA1, ACTB, ACTG1, ADNP, AFG3L2, AGRN, AHI1, AKT1, ALDOA, ALX3, ANKLE2, ANKRD11, ANO10, ARID1B, ARTN, ARVCF, ASXL2, ATRX, ATXN3, AUTS2, B3GLCT,
BCOR, BCS1L, BDNF, BIN1, BMP15, BRAF, BRPF1, CBL, CC2D2A, CDK13, CEP290, CHAT, CHD4, CHD7, CHMP1B, CHRNA1, CHRNB1, CHRND, CHRNE, CHRNG, COA5, COA7, COA8, COL13A1, COL25A1,
COLEC10, COLEC11, COLQ, COMT, COX10, COX14, COX15, COX20, COX6B1, CPLX1, CREBBP, CSNK2A1, CSPP1, CTBP1, DBH, DCHS1, DDC, DGUOK, DHCR7, DLAT, DMD, DNA2, DNM2, DOK7, DPAGT1,
EARS2, EBP, ECEL1, EFEMP2, EIF3K, EP300, ERF, FASTKD2, FAT4, FBLN5, FBN1, FGD1, FGFR1, FGFR2, FGFR3, FGFRL1, FLI1, FLNA, FOXC2, FOXL2, FOXRED1, GCK, GFPT1, GLI3, GP1BB,
GRM1, HDAC8, HIRA, HMGB3, HNRNPK, HPGD, HRAS, HSPG2, IDS, IER3IP1, IGF1, IGHMBP2, INPP5E, INS, JMJD1C, KANSL1, KAT6A, KAT6B, KATNIP, KCNJ11, KDM6A, KIF21A, KIF5A, KIFBP, KMT2A,
KMT2D, KRAS, KRT14, KRT5, LETM1, LGI4, LIG4, LMNA, LMX1B, LONP1, LRP4, LZTR1, MAF, MAP2K1, MAP2K2, MASP1, MECP2, MED12, MED25, MGME1, MT-CO1, MT-CO2, MT-CO3, MT-ND1, MT-ND4,
MT-ND5, MT-ND6, MT-TF, MT-TH, MT-TL1, MT-TN, MT-TQ, MT-TS1, MT-TS2, MT-TW, MTM1, MTRFR, MUSK, MYH3, MYH7, MYH8, MYMK, MYO18B, NAA10, NALCN, NARS2, NDUFA1, NDUFA10, NDUFA11, NDUFA12,
NDUFA2, NDUFA9, NDUFAF1, NDUFAF2, NDUFAF3, NDUFAF4, NDUFAF5, NDUFAF6, NDUFB3, NDUFB9, NDUFS1, NDUFS2, NDUFS3, NDUFS4, NDUFS6, NDUFS7, NDUFS8, NDUFV1, NDUFV2, NELFA, NF1, NIPBL, NOTCH3, NRAS, NSD2,
NSUN2, NUBPL, OPA1, PABPN1, PACS1, PAX6, PDGFRB, PDHA1, PDX1, PEPD, PET100, PEX1, PEX10, PEX11B, PEX12, PEX13, PEX14, PEX16, PEX19, PEX2, PEX26, PEX3, PEX5, PEX6, PEX7,
PHF6, PHOX2A, PHYH, PIEZO2, PIGL, PIK3R2, PLEC, PLXND1, POLG, POLG2, PREPL, PTPN11, RAB3GAP1, RAD21, RAF1, RAP1A, RAP1B, RAPSN, RASA2, RB1, REV3L, RIT1, RNASEH1, RPGRIP1L, RRAS,
RREB1, RRM2B, RSPRY1, RYR1, SC5D, SCN4A, SCO1, SDHA, SDHAF1, SDHD, SEC24C, SELENON, SEMA3E, SETBP1, SETD5, SF3B4, SHANK3, SKI, SLC12A6, SLC17A5, SLC18A2, SLC18A3, SLC19A3, SLC25A4, SLC3A1,
SLC52A2, SLC52A3, SLC5A7, SLC6A8, SLCO2A1, SMAD4, SMARCE1, SMC1A, SMC3, SNAP25, SOS1, SOS2, SOST, SPECC1L, SPR, SPRED1, STAC3, STAMBP, SUCLA2, SURF1, SYNGAP1, SZT2, TACO1, TBC1D20, TBX1,
TCOF1, TFAP2A, TFAP2B, TGIF1, TH, TIMMDC1, TK2, TMEM126B, TMEM138, TMEM216, TMEM231, TMEM237, TMEM67, TP63, TPM2, TPM3, TTN, TUBB3, TUBB6, TWIST1, TWNK, TYMP, UBA1, UBE3B, UFD1,
UNC80, VAMP1, WDR73, WFS1, WT1, YARS2, ZBTB20, ZFHX4, ZMYND11, ZNF423, ZNF592

Gene set: Blepharoptosis
